Organism: Danio rerio
Source: FishEnrichr library GO Molecular Function 2018
Set type: genes annotated to a Gene Ontology molecular function

Genes (15):
- anln (anillin, actin binding protein)
- cdc42ep1a (CDC42 effector protein 1a)
- cdc42ep1b (CDC42 effector protein 1b)
- cdc42ep2 (CDC42 effector protein 2)
- cdc42ep3 (CDC42 effector protein 3)
- cdc42ep4a (CDC42 effector protein 4a)
- cdc42ep4b (CDC42 effector protein 4b)
- cdc42ep5 (CDC42 effector protein 5)
- exoc1 (exocyst complex component 1)
- rtkn2 (rhotekin 2)
- rtknb (rhotekin b)
- si:dkey-245p14
- si:dkey-40c11
- stxbp6l (syntaxin binding protein 6 (amisyn), like)
- zgc:154093 (zgc:154093)

Set: GTP-Rho binding (GO:0017049)
